Organism: Mus musculus
Source: miEAA, miRPathDB GO Biological process mature

microRNAs (20):
mmu-miR-532-5p, mmu-miR-23a-3p, mmu-miR-135b-5p, mmu-miR-708-5p, mmu-miR-1843a-5p, mmu-miR-1901, mmu-miR-511-5p, mmu-miR-324-5p, mmu-miR-5128, mmu-miR-3109-3p, mmu-miR-153-3p, mmu-miR-582-5p, mmu-miR-449c-5p, mmu-miR-135a-5p, mmu-miR-449b, mmu-miR-3058-5p, mmu-miR-186-5p, mmu-miR-337-3p, mmu-miR-23b-3p, mmu-miR-28a-5p

microRNA set: lens development in camera-type eye
